gap junction channel activity involved in cell communication by electrical coupling
Canis lupus familiaris, Gene Ontology annotations

Any gap junction channel activity that is involved in cell communication by electrical coupling.

Identifier: GO:1903763
Synonyms: innexin channel activity involved in cell communication by electrical coupling
Parent terms: is a gap junction channel activity
Child terms with annotated genes: gap junction channel activity involved in cardiac conduction electrical coupling (2)
Aspect: molecular function
Evidence codes: IEA electronic annotation

Genes annotated directly: enables, IEA (4):
- GJA1 (gap junction protein alpha 1)
- GJB6 (gap junction protein beta 6)
- GJC2 (gap junction protein gamma 2)
- GJB2 (gap junction protein beta 2)

Further genes annotated to more specific terms (2):
GJA5, GJC1
